Organism: Homo sapiens
Source: Enrichr library Enrichr Submissions TF-Gene Coocurrence
Set type: genes that most often occur with a transcription factor in gene lists submitted by users
Resource: http://amp.pharm.mssm.edu/Enrichr

Genes (299):
ACE, ACTA2, ACVRL1, ADAM19, ADAM23, ADAMTS1, ADGRA2, ADM, AFF3, AGAP2, AHNAK, ANK1, ANO1, AQP1, ARC, ARHGAP27, ARHGEF17, ARHGEF25, ARL4C, ATF3, ATOH8, ATP1A2, ATP1B2, ATP2A3, AURKB,
B4GALNT1, BCL11B, BHLHE40, BST2, BTG2, C1QTNF1, C3, CA2, CACNA1A, CACNA1H, CAMK2B, CAMK2N1, CCDC88C, CCN2, CCND1, CCND2, CD36, CDH13, CDH23, CDKN1A, CDKN1C, CELSR1, CHD6, COL12A1, COL14A1,
COL15A1, COL16A1, COL18A1, COL1A1, COL1A2, COL4A1, COL4A2, COL5A1, COL5A2, COL5A3, COL6A1, COL6A2, COL7A1, COL9A3, COLEC11, CORO2B, COXFA4L2, CRIP2, CRISPLD2, CRLF1, CRMP1, CTDSP2, CXCL10, CXCL12, CYP1B1,
CYP26B1, DACH1, DCHS1, DDIT4, DDIT4L, DDN, DDR2, DLC1, DLL1, DPYSL2, DPYSL3, DSP, DUSP1, DUSP4, DUSP5, EDN1, EDNRB, EFNB2, EGR1, EGR2, EGR3, ELN, ENPP2, EPHX1, FADS1,
FANCA, FBF1, FBLN2, FBLN5, FGFR1, FLNC, FLT1, FMO4, FN1, FNDC5, FOS, FST, FXYD6, FZD9, GADD45B, GAS7, GCNT2, GDF15, GFRA1, GPC1, GSN, HECA, HEY1, HHAT, HLF,
HOOK1, HOOK2, HSPG2, HYAL1, ICAM1, IGFBP3, IGFBP4, IGFBP5, IGFBP6, IGSF9, INF2, INHBA, INHBB, IQGAP2, ITGA5, ITGA7, ITGA9, ITIH5, JAG2, JAM2, KCNB1, KCNH4, KDR, KIF26B, KIF5A,
KLF4, LGALSL, LIMCH1, LIMS2, LOXL2, LPAR1, LPL, LRIG1, LRP1, LTBP2, LTBP4, MAP3K6, MAPT, MATN2, MCAM, MCF2L, MDGA1, MEGF6, MEIS2, MELTF, MEST, MFAP4, MGLL, MKI67, MLF2,
MN1, MRTFA, MTSS1, MYH11, MYL9, MYO5B, NCAM1, NCOA3, NDRG2, NDRG4, NES, NGFR, NOTCH3, NPR1, NPR3, NR4A1, NR4A3, NRN1, NRP1, NRP2, NT5E, NTRK2, OAS2, OBSCN, OLFM1,
OLFML2B, P3H3, PARM1, PCDHB16, PCDHGA5, PDE10A, PDE2A, PDGFB, PDZD2, PENK, PGF, PKN1, PLEC, PLEKHG5, PLK2, PLPP3, PLXDC1, PLXND1, PMEPA1, PODXL, POLR2D, POSTN, PPFIA4, PPL, PPP1R16B,
PPP1R1A, PPP1R1B, PRELP, PRG2, PRPH, PRUNE2, PTGS2, PTP4A3, PXDN, RAP1GAP, RASD1, RASD2, RASGRP2, RCAN2, RERG, RGS11, RGS4, RNF150, ROBO3, RTN4RL1, RYR1, RYR3, S100G, SAMD14, SCN4B,
SEMA3B, SEMA6D, SEMA7A, SERPINB8, SGK1, SHANK3, SHISA2, SLC16A3, SMIM29, SMPD3, SNED1, SORBS1, SORBS2, SORCS2, SOX11, SPOCK2, STC2, STMN2, SULF2, SYNE1, SYNM, SYNPO, SYT7, TAGLN, TAMALIN,
TESC, TGFBI, THBS1, TIMP3, TINAGL1, TMTC1, TNC, TNFRSF25, TNS1, TNS2, TNXB, TPM1, TPM2, TRAF3, TRPM2, TSPAN18, TUBB2B, TXNIP, UNC5B, VEGFA, VSIG2, WNK4, WSCD1, ZBTB16

Gene set: SLC26A10
